Mouse 7 Lamp5
Mus musculus, Enrichr library Allen Brain Atlas 10x scRNA 2021

Set type: marker genes of a cell type
Resource: https://portal.brain-map.org/

Up-regulated or higher (14):
Adamts17, Atp6ap1l, Eepd1, Fgf13, Fgf9, Kit, Mpdz, Mrpl45, Myo3b, Pola1, Rapgef4os1, Sema6a, Sv2c, Tox3

Down-regulated or lower (46):
- Mt3 (metallothionein 3)
- Marchf1 (membrane associated ring-CH-type finger 1)
- Pde1a (phosphodiesterase 1A, calmodulin-dependent)
- Dmd (dystrophin, muscular dystrophy)
- Nrcam (neuronal cell adhesion molecule)
- Chn1 (chimerin 1)
- Stxbp5l (syntaxin binding protein 5-like)
- Fgf12 (fibroblast growth factor 12)
- Pcdh7 (protocadherin 7)
- Grm7 (glutamate receptor, metabotropic 7)
- Tnr (tenascin R)
- Plxna2 (plexin A2)
- Hivep3 (human immunodeficiency virus type I enhancer binding protein 3)
- Arfgef3 (ARFGEF family member 3)
- Ralyl (RALY RNA binding protein-like)
- Oxr1 (oxidation resistance 1)
- Ptprj (protein tyrosine phosphatase receptor type J)
- Chd9 (chromodomain helicase DNA binding protein 9)
- Bmerb1 (bMERB domain containing 1)
- Arhgef9 (CDC42 guanine nucleotide exchange factor 9)
- Aff3 (AF4/FMR2 family, member 3)
- Tspan13 (tetraspanin 13)
- Ppp2r2c (protein phosphatase 2, regulatory subunit B, gamma)
- Agbl4 (ATP/GTP binding protein-like 4)
- Tmeff2 (transmembrane protein with EGF-like and two follistatin-like domains 2)
- Ntm (neurotrimin)
- Eno2 (enolase 2, gamma neuronal)
- Ntrk3 (neurotrophic tyrosine kinase, receptor, type 3)
- Sorbs2 (sorbin and SH3 domain containing 2)
- Hspa4l (heat shock protein 4 like)
- Hecw1 (HECT, C2 and WW domain containing E3 ubiquitin protein ligase 1)
- Fut9 (fucosyltransferase 9)
- Dync1i1 (dynein cytoplasmic 1 intermediate chain 1)
- Fmn2 (formin 2)
- Akt3 (Akt serine/threonine kinase 3)
- Gm48091
- Lrrc7 (leucine rich repeat containing 7)
- Pgm2l1 (phosphoglucomutase 2-like 1)
- Syt13 (synaptotagmin XIII)
- D430041D05Rik (RIKEN cDNA D430041D05 gene)
- Dnmt3a (DNA methyltransferase 3A)
- Tjp1 (tight junction protein 1)
- Ywhaq (tyrosine 3-monooxygenase/tryptophan 5-monooxygenase activation protein theta)
- Unc79 (unc-79 homolog)
- Dip2c (disco interacting protein 2 homolog C)
- Camk1d (calcium/calmodulin-dependent protein kinase ID)
